Jaw Abnormalities
Homo sapiens, DisGeNET, curated associations

UMLS: C0022360
Class: Congenital Abnormality

Associated genes (5):
- OTX2 (orthodenticle homeobox 2): score 0.30; CTD; 1 papers
- PCSK5 (proprotein convertase subtilisin/kexin type 5): score 0.30; CTD; 1 papers
- POLD1 (DNA polymerase delta 1, catalytic subunit): score 0.30; CTD; 1 papers
- SMO (smoothened, frizzled class receptor): score 0.30; CTD; 1 papers
- TWSG1 (twisted gastrulation BMP signaling modulator 1): score 0.30; CTD; 1 papers
